microRNA set: SH3BP5
Species: Homo sapiens
Database: miEAA, miRTarBase mature

microRNAs (53):
hsa-miR-103a-3p hsa-miR-106a-5p hsa-miR-106b-5p hsa-miR-1226-3p hsa-miR-130b-3p hsa-miR-150-5p hsa-miR-151a-3p hsa-miR-16-2-3p hsa-miR-17-5p hsa-miR-186-3p hsa-miR-193b-3p hsa-miR-195-3p hsa-miR-20a-5p hsa-miR-20b-5p hsa-miR-212-5p hsa-miR-302a-3p hsa-miR-302b-3p hsa-miR-302c-3p hsa-miR-302d-3p hsa-miR-302e hsa-miR-323b-3p hsa-miR-340-5p hsa-miR-372-3p hsa-miR-373-3p hsa-miR-4438
hsa-miR-4463 hsa-miR-4499 hsa-miR-4522 hsa-miR-4731-5p hsa-miR-4757-5p hsa-miR-5089-5p hsa-miR-519d-3p hsa-miR-520a-3p hsa-miR-520b-3p hsa-miR-520c-3p hsa-miR-520d-3p hsa-miR-520e-3p hsa-miR-520g-3p hsa-miR-520h hsa-miR-526b-3p hsa-miR-5589-5p hsa-miR-568 hsa-miR-619-5p hsa-miR-6504-3p hsa-miR-6506-5p hsa-miR-656-3p hsa-miR-6744-3p hsa-miR-6778-3p hsa-miR-6849-3p hsa-miR-6878-3p
hsa-miR-7151-3p hsa-miR-7702 hsa-miR-93-5p
